# ZBTB44 (zinc finger and BTB domain containing 44)

Organism: Homo sapiens
Source: ChEA3 tissue library, skin
Content: genes co-expressed with the factor in samples of this tissue

Co-expressed genes (300):
ZNF663P, MAML3, SPATA6, EFHC2, IPCEF1, PAIP2B, LRRC9, DLEU7, SUSD4, RP11-292B8.2, VN1R51P, RP11-747H7.1, MYLIP, MTATP6P11, GSAP, RP11-402J7.2, AC073109.2, ZNF107, SFR1P1, RP11-308D16.1, AGR3, OR13E1P, ZNF564, AMELX, CRISP2,
RBM17P2, RP11-747H12.7, TEX26, INSL5, CTC-325H20.7, SLC16A12, RP5-926E3.1, MTND4LP24, TTC29, YBX1P7, ZNF91, SCGB2A1, RP11-483M24.2, ZFP3, APOBEC4, FAM184A, RP11-203L2.3, RP4-665N4.4, WDR86, UBN2, MTCO1P7, KIF27, C11orf97, CTC-303L1.1, RAD17P1,
PALMD, MTCO3P28, TEKT1, SFTPA2, PEX1, RP11-467J12.4, ZNF626, AC007679.4, KCTD9P4, CFAP90, CXADR, MTAPP1, CFAP95, DRC9, ZNF678, ZNF43, LRBA, STX19, CFAP144, DYNLRB2, DNAI7, RFX3, RP11-747H12.4, STRBP, CTB-16J4.1,
CRH, CGNL1, VPS13A, FAM216B, SQSTM1P1, ZC3H6, AADAC, IQUB, MARK3P1, C6orf118, RP11-756P10.7, CNOT6L, N4BP2, BRWD1, TTLL6, RP11-255H23.2, USP51, APPL1, TRDMT1, TTLL9, RP11-321E8.8, PREX2, ARMC3, BEND5, CRACDL,
MS4A8, CR392000.1, CTAGE4, UBXN10, EIF4BP2, STOX2, MDN1, SPDYE19P, DNAH11, AC026348.1, LRRC8B, PPP1R42, DNAI2, CIMAP3, UNC5C, ANKRD20A11P, PCM1, ZNF254, OR7E47P, MTND4P23, FABP6, SPATS1, FMO2, RP11-728K20.1, SF3A3P1,
VTI1BP4, ZNF138, RIIAD1, MTRNR2L3, RP11-342A23.1, CCDC74B, DNALI1, NSUN7, ADGB, AF196972.3, C1orf141, RP11-460N20.4, MBTD1, CNTN4, AL365273.1, FAM181A, RP13-383K5.4, CACNA1B, ATP13A4, CATSPERD, RSPH4A, RALGAPA2, ZNF736P11Y, LRRC70, PHF3,
SLC9C2, GRK3, SLC4A1APP2, IQGAP2, PPM1L, ROPN1L, ARMC2, DCP2, JMJD1C, ARFGEF1, RPS7P3, CEP120, UBR5, DNAI1, SLFN13, NR2C2, CFAP100, ANKRD45, H4C7, TMEM14EP, SLCO4C1, ZNF8-ERVK3-1, SHANK2, PGAP1, ATF7IP,
PANK3, PIK3C2G, HSD17B4, CHST9, SYNE2, RP11-1396O13.22, ZNF644, CEP126, ERBB4, RP3-509I19.6, ZNF121, ZNF519P1, CTD-2020P22.1, RALGPS1, TRIM33, WNK2, RALGAPA1, GPD1L, AC007875.2, FHIP1A, RNF169, USP24, GCNT1P1, ZNF117, C20orf96,
ATAD2B, MATR3, RPS3AP30, AC016772.4, LRRC10B, ARL5A, DRC3, HS6ST2, USP9X, ZBBX, ADGRL3, MAP3K2, FNBP1L, EPPIN, CCDC81, SPEF1, CDC14A, KDM6A, RAPGEF5, CFAP276, ARL4AP1, DENND4C, DENND11, FRMPD2B, TC2N,
ZNF770, NFIA, DICER1, FBXO36, ICA1L, TEX9, MAT1A, ECRG4, TTC39B, TP53INP1, ZNF782, EMID1, HEY2, CFAP70, CCDC186, ZNF525, BLTP1, BRAF, TOP2B, ITPR2, FGF20, RPS24P14, SPMIP6, CHD7, SESN3,
OR5K3, NIPBL, MAP3K1, OSBPL6, RP11-405F3.2, GK5, HLA-DPB2, BRWD3, RP11-163G10.4, SP4, STAT3, PTPN4, ZNF462, RP11-639F1.3, CFAP126, EIF4B, ZNF721, DYNLT5, PDE7A, DIAPH2, PHIP, NFIB, ZNF260, TMT1A, BTAF1,
ANKRD20A1, TBC1D4, ADCY2, RABGAP1L, ZNF726, CFAP73, KIAA0825, PVRIG2P, KMT2C, CLASP2, FOXO1, TMEM232, SP3, ZNF33B, DUSP16, RPSAP67, ELF2, POU2AF3, TAOK1, RP11-1023L17.1, MTCO1P48, VPS54, MED13, NUDT17, ZNF141
